microRNA set: LINC00106
Species: Homo sapiens
Database: miEAA, NPInter mature

microRNAs (1):
- hsa-miR-9-5p
